# GOBP_HIPPOCAMPAL_NEURON_APOPTOTIC_PROCESS

Organism: Mus musculus
Source: MSigDB 2026.2.Mm, GO biological process

hippocampal neuron apoptotic process

Members (11):
- Elk1 (ETS transcription factor ELK1)
- Ar (androgen receptor)
- Lcn2 (lipocalin 2)
- Ptger4 (prostaglandin E receptor 4 (subtype EP4))
- Cx3cr1 (C-X3-C motif chemokine receptor 1)
- App (amyloid beta precursor protein)
- Ptger2 (prostaglandin E receptor 2 (subtype EP2))
- Parp2 (poly (ADP-ribose) polymerase family, member 2)
- Cx3cl1 (C-X3-C motif chemokine ligand 1)
- Ptgs2 (prostaglandin-endoperoxide synthase 2)
- Trem2 (triggering receptor expressed on myeloid cells 2)

Exact source: GO:0110088
